AKAP7 (Homo sapiens): relations recorded in curated interaction databases

AKAP7 interacts with ACVR2A (BioGRID) [PMID 33961781]; ALG11 (BioGRID) [PMID 33961781]; C8orf34 (BioGRID) [PMID 32296183]; CEP76 (IntAct/BioGRID) [PMID 21516116, 25416956, 32296183]; CTU1 (BioGRID) [PMID 33961781]; DCAF10 (BioGRID) [PMID 33961781]; DCAF6 (BioGRID) [PMID 33961781]; FBXW5 (BioGRID) [PMID 33961781]; LARP7 (BioGRID) [PMID 29845934]; LSM3 (BioGRID) [PMID 33961781]; LSM4 (BioGRID) [PMID 33961781]; LSM5 (IntAct/BioGRID) [PMID 28514442, 33961781]; LSM6 (IntAct/BioGRID) [PMID 28514442, 33961781]; LSM7 (BioGRID) [PMID 33961781]; MEPCE (BioGRID) [PMID 17643375, 29845934]; PLS1 (BioGRID) [PMID 33961781]; PRKACA (IntAct/BioGRID) [PMID 23455922, 32707033, 33961781, 35271311]; PRKACB (IntAct/BioGRID) [PMID 23455922, 28514442, 32707033, 33961781, 36736316]; PRKACG (IntAct/BioGRID) [PMID 28514442, 33961781]; PRKAR1A (IntAct/BioGRID/HPRD) [PMID 12804576, 32296183]; PRKAR1B (IntAct/BioGRID) [PMID 32296183, 33961781]; PRKAR2A (IntAct/BioGRID/HPRD) [PMID 12672969, 32296183, 33961781]; PRKAR2B (IntAct/BioGRID) [PMID 25416956, 26186194, 28514442, 32296183, 33961781]; PRKCA (BioGRID) [PMID 36736316]; PRPF3 (IntAct/BioGRID) [PMID 28514442, 33961781].
AKAP7 interacts with PRPF4 (BioGRID) [PMID 33961781]; ROPN1 (IntAct/BioGRID) [PMID 25416956, 32296183]; ROPN1L (IntAct/BioGRID) [PMID 32296183]; RPS6KA1 (BioGRID) [PMID 36736316]; RPS6KA3 (BioGRID) [PMID 36736316]; RPS6KA4 (BioGRID) [PMID 36736316]; SEC63 (BioGRID) [PMID 33961781]; SNRPB (BioGRID) [PMID 33961781]; SNRPD2 (BioGRID) [PMID 35271311]; SNRPD3 (BioGRID) [PMID 33961781]; SNRPE (IntAct/BioGRID) [PMID 28514442, 33961781]; SNRPF (IntAct/BioGRID) [PMID 28514442, 33961781, 35271311]; SNRPG (BioGRID) [PMID 28514442, 33961781]; SNRPGP15 (IntAct) [PMID 28514442]; SNRPN (IntAct/BioGRID) [PMID 28514442, 33961781]; SPA17 (IntAct/BioGRID) [PMID 25416956, 31515488, 32296183, 33961781]; TAC3 (BioGRID) [PMID 33961781]; TUBB2B (BioGRID) [PMID 33961781]; URM1 (BioGRID) [PMID 33961781]; USP15 (BioGRID) [PMID 28276505, 33961781]; USP4 (IntAct/BioGRID) [PMID 19615732, 33961781].